microRNA set: GO0090344 negative regulation of cell aging
Species: Homo sapiens
Database: miEAA, miRWalk GO mature

microRNAs (44):
- hsa-miR-20a-5p
- hsa-miR-744-5p
- hsa-miR-214-3p
- hsa-miR-519c-3p
- hsa-miR-26a-5p
- hsa-miR-30a-5p
- hsa-mir-106b
- hsa-miR-93-5p
- hsa-miR-106b-5p
- hsa-miR-19a-3p
- hsa-miR-186-5p
- hsa-miR-107
- hsa-miR-149-5p
- hsa-miR-103a-3p
- hsa-miR-22-3p
- hsa-miR-23b-3p
- hsa-miR-320a-3p
- hsa-miR-222-3p
- hsa-miR-21-5p
- hsa-miR-451a
- hsa-miR-34a-5p
- hsa-miR-29b-3p
- hsa-miR-217-5p
- hsa-miR-181b-5p
- hsa-miR-18a-5p
- hsa-miR-26b-5p
- hsa-miR-519d-3p
- hsa-miR-144-3p
- hsa-miR-216a-5p
- hsa-miR-494-3p
- hsa-miR-17-5p
- hsa-miR-134-5p
- hsa-miR-23a-3p
- hsa-let-7e
- hsa-miR-193b-3p
- hsa-let-7e-5p
- hsa-miR-519a-3p
- hsa-miR-141-3p
- hsa-mir-106a
- hsa-miR-221-3p
- hsa-miR-122-5p
- hsa-miR-29a-3p
- hsa-miR-19b-3p
- hsa-miR-769-5p
